# PPIL4

Organism: Homo sapiens
Source: Harmonizome dataset Pathway Commons Protein-Protein Interactions
Set type: interacting protein
Association: protein-protein associations from low-throughput or high-throughput protein-protein interaction data
Measurement: association by data aggregation

peptidylprolyl isomerase (cyclophilin)-like 4. This gene is a member of the cyclophilin family of peptidylprolyl isomerases. The cyclophilins are a highly conserved family, members of which play an important role in protein folding, immunosuppression by cyclosporin A, and infection of HIV-1 virions. [provided by RefSeq, Jul 2008] (NCBI Entrez Gene Database, 85313)

Genes (355):
MGME1, MRPS35, MRPS18B, LDHA, PRRC2C, TARDBP, HNRNPL, RPS4X, MRPS31, EIF3L, RPL7A, HTATSF1, LAD1, TP53, DCAF4, NUCLEOLIN, DHX15, DDX54, AKAP1, RPL32, SRSF5, SOX15, EHHADH, PSPC1, SAFB2,
S100A10, HDLBP, DDX21, PTCD3, SRSF6, PPP1CA, QARS, ATP5F1C, DDX3X, RPL35, POLR1C, SND1, TRMT6, KIF3A, RPS3A, XRCC5, HLTF, ATAD3A, SRPRB, HSPA9, RPL23A, SMAD5, CTNND1, EEF1E1, TRIP12,
SNRNP200, TRMT61A, POLR2I, AHNAK, DHX16, IARS1, NONO, DARS2, SEPTIN2, RPL26, LRRC59, TOX4, NOP53, RPP38, SRSF11, HUWE1, RSL1D1, CPSF6, EIF3A, RPS10, NOA1, MTREX, DDX47, MCMBP, KPNB1,
PRPF19, ACLY, CSTF2, CAPRIN1, PARP1, DDX18, EIF3M, CKAP5, EIF4H, RPS7, HNRNPF, RPS13, KCTD12, SF3B1, RPL23, CIAO1, SRP68, MTDH, C1QBP, RPS27, H1-4, ZC3H15, SF3A1, BRCC3, HSD17B4,
RRP12, SFPQ, HNRNPK, PUF60, RPS9, API5, HNRNPUL2, EXOSC4, RPS17, USP19, GMPS, AIMP2, RPS28, FBL, LRPPRC, GEMIN5, HNRNPH3, TAF15, LSM2, BUB3, HNRNPA2B1, U2AF2, EIF3D, CDC42, EIF3H,
DIS3, TFB2M, POLD3, TRIM28, RTRAF, FUS, XRN2, COL17A1, SEPTIN9, SNRPD1, IQGAP1, RPS18, SREK1, TRMT112, CCDC6, SLC25A3, RPS29, SNRPB2, CAVIN1, MRPS23, HNRNPA1, RPS8, SCML2, MCM5, PPP1R10,
RARS1, RPL36A, SLIRP, RANBP2, RFC2, CELF1, PPM1G, DDX1, POLDIP3, ABRAXAS2, DAP3, CHERP, MRPS9, EIF3F, BABAM1, POLR2E, RBMX, RPL5, MRPS27, MRPS2, RBM39, POLD1, RBM19, HSPA8, NUDT21,
HNRNPM, CPSF2, HNRNPU, FXR1, LSM3, NPM1, EIF3G, RBM27, DDX17, ALYREF, SRSF3, SNRPD2, RPS25, G3BP1, RPL8, HSPA1B, SART1, KARS1, PKP3, STRAP, EIF4G1, RPS23, CCDC88C, RPL19, CSDE1,
HNRNPD, AUH, RPS15A, POLR2C, XRCC6, DDX6, SERBP1, LARS1, LDHB, MCM4, TFAM, ILF2, RAE1, FBXO38, RPS14, NOP14, PRKDC, RPL31, MRM1, SRP14, SHMT2, POLR2H, RTCB, NUP98, RPL24,
HNRNPDL, HNRNPA0, PRPF4, YTHDF3, H1-5, SUPT5H, RBM14, MTHFD1, DDX5, TSLIG3B, LSM6, RBM15, LARP4, YARS2, GTF2I, BABAM2, THRAP3, SF3B5, USP7, HNRNPAB, SF3B2, SYNCRIP, DAZAP1, NUSAP1, CHCHD1,
DARS1, MSH2, EIF3I, SRP9, SRSF4, C19orf53, DDX50, ANXA2, SRSF2, EXOSC5, GTPBP10, POLR2A, MRPS14, H1-10, BUD31, AIMP1, GVINP1, RPS3, EIF3E, MCM3, DOCK7, CRKL, CRYBG1, MAP4, EFTUD2,
ZNF207, SF3B3, MRPS28, FUBP3, EMG1, H1-2, COLGALT1, TRIM25, MCM6, RPS11, EIF4B, PLEC, U2SURP, RPL27A, SF3A3, EIF3C, FASTKD2, HNRNPA3, EIF3B, RPL22, RPS12, USP39, SUB1, RECQL, ILF3,
USP14, RPS24, RARS2, SUMO2, BUD23, RPS26, EPRS1, TRIM29, RPS2, CPT1A, PCBP2, NAA38, LSM7, DHX9, TUFM, HNRNPH1, FGFBP1, G3BP2, RPL38, EIF3K, MED1, RPL17, DNMT1, SGPL1, NSUN2,
HNRNPR, DDX46, MRPS34, ATP5PB, YLPM1, POLR2B, UBC, USP10, KHSRP, CSTF3, KHDRBS1, MOGS, PNO1, MRPS18C, PABPN1, SNRPA1, PTBP1, MARS1, CPSF7, SF3A2, RPS6, CKAP4, MATR3, ERH, MRPS11,
EWSR1, FMR1, FUBP1, PCBP1, IFI16

Link: http://www.ncbi.nlm.nih.gov/gene/85313
